Farber lipogranulomatosis
Homo sapiens, GenCC gene-disease validity submissions

Identifier: MONDO:0009218

Genes (1):
- ASAH1 (N-acylsphingosine amidohydrolase 1): strong (autosomal recessive, Genomics England PanelApp); strong (autosomal recessive, Labcorp Genetics (formerly Invitae)) PMID:575757 PMID:8955159; supportive (autosomal recessive, Orphanet) PMID:24355074; definitive (autosomal recessive, G2P) PMID:8955159 PMID:10610716
